Gene set: p1 portion of the paranigral nucleus
Species: Mus musculus
Database: Enrichr library Allen Brain Atlas
Set type: genes expressed above or below the brain average in a brain structure
Resource: http://www.brain-map.org/

Up-regulated or higher (301):
Prr5l, Fcgr2b, Or52h1, Get1, Akr1b1, Mab21l1, Daam2, Srfbp1, Lamp3, Slc10a4, A1bg, Vps18, Iqub, Mustn1, Acmsd, Slc67a1, Chrna5, Erbb4, Tspan8, Cnr2, OR2T8, Nmral1, Slc22a6, Use1, Ascl1,
Agmo, Cntln, Ret, Alkbh1, Lrrc3b, Fgf3, Gabrp, Glra2, Abat, Rp1l1, Cubn, Nenf, Capsl, Ghsr, Ctnna1, Dach2, Egfr, Abcc4, Timp1, Wtip, Tfpi, Ifit1, Gch1, Il20rb, Ddc,
Ptprc, Lctl, Itgb1, Cmklr1, Cyp17a1, Pitx2, Slc6a1, Ptger3, Kcnd3, Lrrc55, Ahctf1, Ephx3, Itpk1, Arl10, A4galt, Tex11, Irx2, Ctrl, Matcap1, ZNF43, SERPINB4, Arhgap29, C2ORF80, Serpina11, Rab9,
Myd88, Lss, Fscn3, Serpina10, Pah, Nfatc2ip, Fzd2, Pnpla2, Shisa6, Aldh1a1, C2ORF61, Psd4, Tm4sf20, Mrc1, Pax3, Cd209b, Casq2, Mpped2, Dusp22, Chrnb2, Cxcr3, Ebf1, En1, Pkd2l2, Dph2,
Vapb, Spmap2l, Sncg, Kbtbd2, Tnfrsf13c, Dcxr, Setbp1, TAS2R41, Wnt5a, Slc18a2, Htr1a, Ephb4, Col11a1, Ankk1, Gfap, A2m, Parm1, Ms4a13, Rgn, Ints8, Irx1, Flt3l, Pgc, Avpr1a, Il6st,
Pkd1l2, P2rx3, Slc25a43, Creb3l4, Btk, Bloc1s3, Colec12, Cbln4, Rab44, Ntrk1, Ltbp1, Rit2, Qrfp, Timp3, Crip1, Chrnb3, Marveld1, Slc17a8, Pdcd1, Cfh, Fbln1, Oprk1, Lum, Nlrc4, C14ORF93,
Itgae, F2r, Ddah1, Noto, C1ql2, Nhlh1, Dner, Slc2a4, Casr, Dlk1, Il31ra, Pax7, Flrt3, Twist2, Slc6a13, Ubl4b, Cd69, Ctxn2, Cldn5, Cd93, Mei4, Mgam, Xrcc3, Dnaaf19, Foxa2,
Plxnc1, Sh2d7, Foxa1, Rec8, Fam184a, Dctn4, Cadps2, Or56a3, Myh13, Slc26a5, Exosc10, Ppp1r3d, Ppm1n, Dhtkd1, Or52b2, Castor2, Gls, Mboat1, Gucy2c, Apba1, Frmd4a, Zdhhc11, B3galt4, Ntsr1, Arid1b,
Fign, Map7d3, Lrch1, Bbs4, Dppa4, Klhl5, G6pc1, MMP23B, Pcdhga2, Slc6a3, Mylk, Krtcap2, Izumo1, Dctn3, Adamts12, Igsf10, Chrdl1, Gfra1, Slc38a5, Chrm5, Tacr3, Aqp4, Drd2, Tspan6, Ugt1a1,
Myom3, Sdc2, Fbn1, Pthlh, Aida, Myl9, Il13ra1, Ushbp1, Ntn1, Slc33a1, Zfp639, Il7r, Vim, Crebzf, Riiad1, Efemp1, Dcstamp, Bbx, Gsc2, Crisp1, Macroh2a2, Ptprb, Chrna1, Tbc1d8b, Plb1,
Pcdhb3, Adgrv1, Pfas, Erp44, Edem1, Otp, Pate2, Hephl1, Fgf16, Lpl, Slc25a13, Gpr19, Nupr1, Sell, Pbx3, Notch4, C17ORF98, Ebf2, Grp, Cdh1, Ppp1r3a, Ntf3, Irag1, Cacng4, Adh4,
Rtp2, Glrx2, Klf11, Slc6a12, Snrpd2, Sox14, Trappc5, Kansl1l, CSHL1, Scg2, Slc39a4, Art5, C1d, Pcdhb16, Itih5, Rassf6, Gpr22, Gprc6a, Tmem185b, Rsad2, Iqcj, Nsun3, Nup155, Lix1, Susd3,
Glce

Down-regulated or lower (300):
Klk8, Borcs8, Abo, Taf3, Mtdh, C1ORF112, Ormdl2, Morc4, Ppil4, Sun3, B3gnt5, Ucma, C11ORF52, Psmd6, Tbl3, Rab4b, Seh1l, Rnf20, Yrdc, Iqcc, Unc13d, Rnf126, Med25, Hfm1, Mecom,
Tbc1d2, Mepe, Eif1ad, C2ORF69, Helz, Npvf, Tbp, Rps6kb1, Fxyd4, Mrpl41, Taf1c, Gata6, Myo1f, C11ORF49, Vwc2, Crebbp, Knl1, Gpbp1l1, Them5, Il13, Tbc1d22b, Sack1a, Med9, Lcmt2, Sox30,
Pgm5, Tsga13, Itprip, Slco2b1, Txndc12, Ddx28, Slc50a1, Il23a, C17ORF104, Or5ar1, Gorab, Slc7a14, Hecw1, Nckap1l, Arhgdib, Ankle1, Dhrs7b, Stag3, Capg, Npm2, Smad2, Mageb5, Spp2, Dda1, S100a14,
Prokr2, C17ORF50, Nek3, Tomm40, Mmp20, Lpp, Jazf1, Dscam, Atp4b, Zyg11a, Lzts1, Sephs2, Pkp3, Katnip, Nsmce3, Lmnb1, Arl5b, Tmem120a, ZNF606, Naaladl1, Ido2, Glmn, Wbp11, Edn1, Fam20a,
Slc26a9, Krt4, Nol8, Csnk2a2, Pdzd8, Plec, Msc, Slc10a5, Cox18, Rps6ka1, Sec16b, Wwc2, Zbtb25, Rabgef1, Hmg20b, Ptges3l, Ctsw, Ccdc159, Tprg1, Kcns2, Arpc2, Slco5a1, Zfp775, Zfp800, Vnn1,
Polr2e, Adgrd1, Eef1akmt2, Phospho1, Mtmr3, Oit3, Arl14, Pfkfb1, Hhipl1, C4ORF22, Manbal, Serpinb7, Oxr1, Sost, Tnfaip8, C6ORF201, Rpain, Adam2, Cdcp1, Jpt2, Ddx46, Stap1, Itpa, ZNF469, Il18rap,
Zfp287, Zfp93, Tyk2, Gimap1-gimap5, Zfp106, Mapk14, Mstn, Cxcr6, Apba2, Hif1an, C9ORF173, Ap4s1, Hebp2, Sf3b5, Kctd2, Snip1, Guca2a, Exoc3l, C1ORF234, Rab40b, KIAA1407, Ndufb3, C17ORF99, LOC646862, Lrrk1,
Ddhd2, Vegfc, Mllt10, Stk38l, Pnck, Stoml3, Hira, Gpr63, Noc4l, Ctrc, TP63, Tnfsf8, Pin4, Fbxl20, Angel1, Prrg2, Dmrtc2, Tmigd1, Pebp4, Insm1, Zfp553, Vps45, Xpo5, Cep76, Nt5dc2,
Prkd2, Ncapd2, Or52j3, Tomm34, Tnfrsf13b, Cwc27, ATP5J2-PTCD1, Slc12a9, C4ORF17, Psca, S100a5, Gdpd1, Trim42, Nup85, Phrf1, Fabp1, Arf4, Cyb5r2, Hc, Irag2, KIAA1324L, Zdhhc1, Zfp608, Tnni2, Duox1,
Uba1, Klf8, Etv3, Rfc5, Plch2, Pou4f2, Mdga2, Gstk1, Ocm, Hyal2, Hey2, Tmco6, Awat1, Ruvbl2, Adam21, Jagn1, Dixdc1, Lactb, Jakmip2, Yju2b, Odad3, Erp27, Tbxa2r, Tln2, Taf12,
Zwilch, Etv1, Lcn12, Atp23, Rbmx, Ankrd9, Galk2, Treh, Sephs1, Foxr2, Cyth2, Tmem102, Sorbs1, Imp4, Scmh1, Thap12, Spin4, Oas3, Slc66a2, OR4C45, Rbm28, Prpf4b, C1ORF123, Thoc7, Edn2,
Nfkbiz, Raly, Ace2, C3ORF62, Zfp507, Piwil1, Lrrc1, Mbip, Cidec, Sirt7, Dact2, C20ORF24, Ska1, Sntb2, Thoc2, Eya2, Gkn1, Pla2g4f, C10ORF107, Tmem60, Robo3, Prelid3a, Zkscan1, C1ORF210, Crb2
